response to inositol
Rattus norvegicus, Gene Ontology annotations

Any process that results in a change in state or activity of a cell or an organism (in terms of movement, secretion, enzyme production, gene expression, etc.) as a result of an inositol stimulus.

Identifier: GO:1902140
Parent terms: is a response to oxygen-containing compound
Aspect: biological process
Evidence codes: ISO sequence orthology

Genes annotated directly: acts upstream of or within, ISO (4):
Ift80, Inpp5e, Mkks, Smo
